Phenotype: egg chorion
Species: Drosophila melanogaster
Database: FlyBase phenotype annotations (phenotypic class, or the anatomical structure affected)

Genes whose perturbation gives this phenotype (123):
- ado (adolescent): adolescent<3B> (germline clone) PMID:1551578; adolescent<9B> (germline clone) PMID:1551578; adolescent<25D> (germline clone) PMID:1551578; 1 more
- aos (argos): aos<hs.PSa> PMID:10570469
- bha: bha<1> (germline clone) PMID:17507684; bha<2> (germline clone) PMID:17507684
- BicD (Bicaudal D): BicD<r> PMID:1783295; BicD<H4> PMID:10655224
- blv: blv<2> (germline clone) PMID:17507684; blv<1> (germline clone) PMID:17507684; blv<3> (germline clone) PMID:17507684
- br (broad): br<BRcore.NS.Z3.hs> (cold sensitive) PMID:10545465; br<rbp-1> PMID:10545465
- bwk: bwk<151> PMID:7555728
- capu (cappuccino): capu<HK3> (maternal effect) PMID:2514120; capu<1> PMID:7590229; capu<2> PMID:7590229; 2 more
- Cbl (Cbl proto-oncogene): Cbl<F165> (maternal effect, somatic clone) PMID:11051547
- CG33223 (uncharacterized protein): dec2<1>; dec2<1> (maternal effect) PMID:12490195
- chal (chalice): chal<3> PMID:1783295; chal<1> PMID:1783295
- chic (chickadee): chic<01320> (maternal effect) PMID:8681792
- chif (chiffon): chif<4> PMID:10477296; chif<PS55> PMID:10477296; chif<DB23> PMID:10477296; 3 more
- cic (capicua): cic<08482> (anterior); cic<08482> PMID:7555728; cic<fet-U6> (somatic clone) PMID:11714680; 1 more
- CkIIalpha (casein kinase IIalpha): CkIIα<Tik> (maternal effect) PMID:21949709
- CkIIbeta (Casein kinase II beta subunit): CkIIβ<And> (maternal effect) PMID:21949709
- cnc (cap-n-collar): cnc<unspecified> (maternal effect) PMID:17507396; cnc<03921> (dorsal, germline clone) PMID:11518508; cnc<05561> (dorsal, germline clone) PMID:11518508
- cni (cornichon): cni<1> PMID:10648242
- corona-2 (corona on 2): corona-2<2> (germline clone) PMID:17507684
- CSN5 (COP9 signalosome subunit 5): CSN5<L4032> (germline clone) PMID:12397113
- csw (corkscrew): csw<817> (maternal effect, somatic clone) PMID:9584125; csw<667> (maternal effect, somatic clone) PMID:9584125; csw<lf> (maternal effect) PMID:11014820
- cuff (cutoff): cuff<unspecified>; cuff<WM25> PMID:17363252
- cup (cup): cup<01355> PMID:9118812
- CycE (Cyclin E): CycE<KG07848> PMID:18836312; CycE<05206> (unfertilized egg stage) PMID:9271122
- D (Dichaete): D<87> (germline clone) PMID:16894603
- dec (defective chorion): dec<VA28> PMID:18776742; dec<17>; dec<25>; 17 more
- diplomatico (diplomatico): diplomatico<unspecified> (germline clone) PMID:17507684
- Dp (DP transcription factor): Dp<a2> (germline clone) PMID:10887081; Dp<a1> PMID:10197983; Dp<a2> PMID:10197983
- dpp (decapentaplegic): dpp<hr56> (ectopic, heat sensitive) PMID:8625842; dpp<e87> (ectopic, heat sensitive) PMID:8625842
- Dsor1 (Downstream of raf1): Dsor1<756> (maternal effect, somatic clone) PMID:9584125
- E2f1 (E2F transcription factor 1): E2f1<i2> PMID:10197983; E2f1<91> PMID:10197983; E2f1<i1> PMID:10197983
- E2f2 (E2F transcription factor 2): E2f2<76Q1> PMID:11511545; E2f2<329> PMID:11748144
- ecd (ecdysoneless): ecd<1>
- ed (echinoid): ed<F72> (somatic clone) PMID:16854971; ed<lF20> (somatic clone) PMID:16854971
- Egfr (Epidermal growth factor receptor): Egfr<t1> PMID:11714680; Egfr<t1> PMID:10570469; Egfr<t1> PMID:16026970; 1 more
- emc (extra macrochaetae): emc<as.hs> PMID:16026970; emc<hs.PP> PMID:16026970
- enc (encore): enc<A309.1M3> PMID:2517254; enc<R17> PMID:11044391
- Ets97D (Ets at 97D): Ets97D<tne-1> PMID:8247539; Ets97D<tne-4.14> PMID:8234259; Ets97D<613> PMID:8247539
- fch (fragile chorion): fch<unspecified>; fch<unspecified> PMID:2385293
- fcl (foreclosed): fcl<G26> (germline clone) PMID:1551578; fcl<1C> (germline clone) PMID:1551578
- fonseca (fonseca): fonseca<2> (germline clone) PMID:17507684
- fs(1)38 (female sterile (1) 38): fs(1)38<38> PMID:11156616
- fs(1)A273 (female sterile (1) A273): fs(1)A273<12-4350>
- fs(1)C3 (female sterile (1) C3): fs(1)C3<1>
- fs(1)C4 (female sterile (1) C4): fs(1)C4<1>
- fs(1)C5 (female sterile (1) C5): fs(1)C5<1>
- fs(1)C6 (female sterile (1) C6): fs(1)C6<1>
- fs(1)K10 (female sterile (1) K10): fs(1)K10<X-152-23> (germline clone, maternal effect); fs(1)K10<X-85-7> (germline clone, maternal effect); fs(1)K10<13-1121>; 5 more
- fs(1)M13 (female sterile (1) M13): fs(1)M13<5> (maternal effect); fs(1)M13<1>; fs(1)M13<4> (maternal effect); 2 more
- fs(1)M30 (female sterile (1) M30): fs(1)M30<1>
- fs(1)M33 (female sterile (1) M33): fs(1)M33<1>
- fs(1)M48 (female sterile (1) M48): fs(1)M48<1>
- fs(1)M51 (female sterile (1) M51): fs(1)M51<1>
- fs(1)M57 (female sterile (1) M57): fs(1)M57<3> (maternal effect); fs(1)M57<4> (maternal effect); fs(1)M57<2> (maternal effect); 1 more
- Fs(2)1 (Fs(2)1): Fs(2)1<1> PMID:3135684
- fs(2)A9 (female sterile (2) A9): fs(2)A9<8-854> PMID:4363796; fs(2)A9<7-1102> PMID:4363796
- fs(2)al (female sterile (2) al): fs(2)al<1> (maternal effect) PMID:8984096; fs(2)al<5> (maternal effect) PMID:8984096; fs(2)al<4> (maternal effect) PMID:8984096; 3 more
- Fs(2)Etr (Female sterile (2) Etre): Fs(2)Etr<1> PMID:2503422
- fs(2)mel3 (female sterile (2) maternal effect lethal 3): fs(2)mel3<2> (maternal effect); fs(2)mel3<3> (maternal effect); fs(2)mel3<1> (maternal effect)
- grk (gurken): grk<3> PMID:15166146; grk<ΔFRT> PMID:21103393; grk<hs.RNAi> PMID:25468939
- guantanamera (guantanamera): guantanamera<unspecified> (germline clone) PMID:17507684
- gus (gustavus): gus<Z409> PMID:12479811
- hd (humpty dumpty): hd<1> PMID:15854909
- Hrb27C (Heterogeneous nuclear ribonucleoprotein at 27C): Hrb27C<rF680> (germline clone) PMID:15056611; Hrb27C<k02814> (germline clone) PMID:15056611
- Khc (Kinesin heavy chain): Khc<pgs1> (germline clone) PMID:17507684; Khc<pgs2> (germline clone) PMID:17507684
- krimp (krimper): krimp<mtc-3> (germline clone) PMID:17507684; krimp<mtc-2> (germline clone) PMID:17507684; krimp<mtc-1> (germline clone) PMID:17507684
- l(1)1070 (lethal (1) 1070): l(1)1070<1070> (maternal effect, somatic clone) PMID:9584125
- lov (jim lovell): lov<66> (maternal effect) PMID:23620738
- mael (maelstrom): mael<r20> (germline clone) PMID:9409682
- Mcm6 (Minichromosome maintenance 6): Mcm6<K1214> (maternal effect) PMID:11854416
- Med (Medea): Med<13> (maternal effect, somatic clone) PMID:17507396
- mid (midline): mid<F27-1> (somatic clone) PMID:23972992; mid<F27-1> PMID:23972992; mid<F27-2> PMID:23972992; 1 more
- mip130 (Myb-interacting protein 130): mip130<1-36> PMID:15256498; mip130<1-723+1-36> PMID:15256498
- mirr (mirror): mirr<P1> (anterior, maternal effect) PMID:9136934; mirr<hs.PM> PMID:10742112
- Mkp3 (Mitogen-activated protein kinase phosphatase 3): Mkp3<P1> (embryonic stage, germline clone, maternal effect) PMID:14701731
- mor (moira): mor<1> (germline clone) PMID:9256357; mor<2> (germline clone) PMID:9256357
- mrn (marionette): mrn<EP3605> PMID:17339330
- mxc (multi sex combs): mxc<G48> PMID:28306023; mxc<M1> PMID:28306023; mxc<G9> PMID:28306023; 2 more
- Myb (Myb oncogene-like): Myb<MH107> (somatic clone) PMID:12490953
- mys (myospheroid): mys<968> (maternal effect, somatic clone) PMID:9584125
- N (Notch): N<l1N-ts1> (heat sensitive) PMID:16223477
- ndl (nudel): ndl<4> (maternal effect) PMID:8844153; ndl<15> (maternal effect) PMID:8844153; ndl<5> (maternal effect) PMID:8844153; 8 more
- nds: nds<2> (germline clone) PMID:17507684; nds<4> (germline clone) PMID:17507684
- okr (okra): okr<RU> (maternal effect) PMID:10559962
- orb (oo18 RNA-binding protein): orb<F343> PMID:24069162; orb<F343> PMID:11245581; orb<F343> (maternal effect) PMID:15737929; 1 more
- Orc1 (Origin recognition complex subunit 1): Orc1<hs.PA> PMID:10228158
- Orc2 (Origin recognition complex subunit 2): Orc2<2> PMID:9108074; Orc2<2>
- ovo (ovo): ovo<D3> PMID:9510543; ovo<M2>; ovo<D2> PMID:2116356
- Pabp2 (Pabp2): Pabp2<EP2264> (germline clone) PMID:16198293; Pabp2<6> PMID:16198293
- pds5 (precocious dissociation of sisters 5): pds5<4> (germline clone) PMID:17507684; pds5<1> (germline clone) PMID:17507684; pds5<7> (germline clone) PMID:17507684; 5 more
- Pen (Pendulin): Pen<D14> PMID:12019231
- polybromo (polybromo): polybromo<Δ86> PMID:18573871
- puc (puckered): puc<A251.1F3> (maternal effect, somatic clone) PMID:11311164
- Raf (Raf oncogene): Raf<F22.hs> (maternal effect, heat sensitive) PMID:7926754
- Ras85D (Ras oncogene at 85D): Ras85D<e2F> PMID:8978043; Ras85D<Sutor-341> PMID:8978043; Ras85D<05703> PMID:8978043; 4 more
- RasGAP1 (Ras GTPase activating protein 1): RasGAP1<mip-w+> PMID:8306893; RasGAP1<B2> PMID:8306893
- RecQ4 (RecQ4 helicase): RecQ4<7470>
- rey-del-mundo (rey del mundo): rey-del-mundo<unspecified> (germline clone) PMID:17507684
- romeo-y-julieta (romeo y julieta): romeo-y-julieta<unspecified> (germline clone) PMID:17507684
- sah (sahnehaeubchen): sah<2L-230-32> (germline clone, maternal effect); sah<2L-230-32> (germline clone, maternal effect) PMID:15166158
- sancho-panza (sancho panza): sancho-panza<unspecified> (germline clone) PMID:17507684
- Sec61beta (Sec61 beta subunit): Sec61β<k16004> PMID:11606538; Sec61β<k17010b> PMID:11606538
- Shark (SH2 ankyrin repeat kinase): Shark<1> (somatic clone) PMID:14602681; Shark<2> (somatic clone) PMID:14602681
- Shc (SHC-adaptor protein): Shc<BG> (maternal effect) PMID:10882065
- slmb (supernumerary limbs): slmb<unspecified> (germline clone) PMID:15857915
- sog (short gastrulation): sog<hs.PY> PMID:10903186
- spir (spire): spir<5> (maternal effect) PMID:2514120; spir<6> (maternal effect) PMID:2514120; spir<1> (maternal effect) PMID:2514120
- spn-A (spindle A): spn-A<3> PMID:25231760; spn-A<155-52> (dorsal, germline clone) PMID:14592983
- spn-B (spindle B): spn-B<BU> PMID:25231760; spn-B<BU> (maternal effect) PMID:10559962
- spn-D (spindle D): spn-D<2> (maternal effect) PMID:14504227; spn-D<3> (maternal effect) PMID:14504227; spn-D<1> (maternal effect) PMID:14504227
- spoon (spoonbill): spoon<1> (maternal effect) PMID:15188438
- sqd (squid): sqd<K12> (dorsal) PMID:7684991; sqd<1> PMID:10197986
- SRPK (SR Protein Kinase): SRPK<4> (germline clone) PMID:17507684; SRPK<1> (germline clone) PMID:17507684; SRPK<3> (germline clone) PMID:17507684; 1 more
- stil (stand still): stil<3> PMID:8754283; stil<2> PMID:8754283; stil<1> PMID:8754283
- Sumo (Small ubiquitin like modifier): Sumo<k01211> (germline clone) PMID:19529778
- tefu (telomere fusion): tefu<atm-6> (germline clone, maternal effect) PMID:15296750
- tral (trailer hitch): tral<1Δ1> (anterior) PMID:19217894
- trin: trin<1> (germline clone) PMID:17507684; trin<3> (germline clone) PMID:17507684; trin<2> (germline clone) PMID:17507684
- troya: troya<2> (germline clone) PMID:17507684
- veguero (veguero): veguero<3> (germline clone) PMID:17507684; veguero<1> (germline clone) PMID:17507684
- vnc (variable nurse cells): vnc<14>
- yellow-g (yellow-g): yellow-g<EY01493> PMID:14723854
- yl (yolkless): yl<23>; yl<26>; yl<27>; 11 more
